ileus
Rattus norvegicus, Alliance of Genome Resources disease annotations

A condition caused by the lack of intestinal PERISTALSIS or INTESTINAL MOTILITY without any mechanical obstruction. This interference of the flow of INTESTINAL CONTENTS often leads to INTESTINAL OBSTRUCTION. Ileus may be classified into postoperative, inflammatory, metabolic, neurogenic, and drug-induced.

Identifier: DOID:8440
Synonyms: ileus of intestine
Parent terms: is a intestinal obstruction
Child terms with annotated genes: intestinal pseudo-obstruction (14)
Evidence codes: IEA electronic annotation; IEP expression pattern

Associated genes (8):
- Gucy2c (guanylate cyclase 2C): implicated via orthology, IEA based on GUCY2C (Hsa)
- Hfe (homeostatic iron regulator): implicated via orthology, IEA based on HFE (Hsa)
- Hmox1 (heme oxygenase 1): marker, IEP PMID:22921918
- Kit (KIT proto-oncogene receptor tyrosine kinase): marker, IEP PMID:30852906
- Mir222 (microRNA 222): marker, IEP PMID:30852906
- Mmp9 (matrix metallopeptidase 9): marker, IEP PMID:23079570
- Nos3 (nitric oxide synthase 3): marker, IEP PMID:30852906
- Slc6a14 (solute carrier family 6 member 14): implicated via orthology, IEA based on SLC6A14 (Hsa)

Further genes annotated to more specific terms (14):
Actg2, Chrm3, Erbb3, Flna, Lmod1, Myh11, Myl9, Mylk, Nup35, Pten, Rrm2b, Sgo1, Spry2, Tlx2
